Organism: Mus musculus
Source: miEAA, miRBase Seed family mature

microRNAs (2):
mmu-miR-6937-3p mmu-miR-12196-3p

microRNA set: CACAGGU
